# common variable immunodeficiency 14

Organism: Danio rerio
Source: Alliance of Genome Resources disease annotations
Evidence codes: IEA electronic annotation

A common variable immunodeficiency that has material basis in heterozygous mutation in the IRF2BP2 gene on chromosome 1q42.

Associated genes (2):
- irf2bp2a (interferon regulatory factor 2 binding protein 2a): implicated via orthology, IEA based on IRF2BP2 (Hsa)
- irf2bp2b (interferon regulatory factor 2 binding protein 2b): implicated via orthology, IEA based on IRF2BP2 (Hsa)

Identifier: DOID:0081156
Synonyms: CVID14; IRF2BP2-RELATED CONDITION
Parent terms: is a autosomal dominant disease; is a common variable immunodeficiency
